GO term: glycerol catabolic process
Species: Pseudomonas aeruginosa PAO1
Database: Gene Ontology annotations
Description: The chemical reactions and pathways resulting in the breakdown of glycerol, 1,2,3-propanetriol, a sweet, hygroscopic, viscous liquid, widely distributed in nature as a constituent of many lipids.
Identifier: GO:0019563
Synonyms: glycerol breakdown; glycerol catabolism; glycerol degradation
Parent terms: is a glycerol metabolic process; is a alditol catabolic process
Aspect: biological process
Evidence codes: IBA biological aspect of ancestor; IEA electronic annotation

Genes annotated directly (3):
- glpK (glycerol kinase): involved in, IBA; IEA
- PA1487 (carbohydrate kinase): involved in, IBA
- PA3579 (glycerol kinase): involved in, IBA; IEA
